Organism: Homo sapiens
Source: Enrichr library HuBMAP ASCT plus B augmented w RNAseq Coexpression
Set type: marker genes of a cell type
Resource: https://hubmapconsortium.github.io/ccf-asct-reporter/

Genes (101):
TFEC, FGR, CD36, LILRA6, MS4A14, CD300C, P2RY13, CD300LB, MNDA, SIRPB2, P2RX1, KCNE3, NPL, JAML, CLEC10A, MS4A6A, MS4A4A, CD180, ITGAM, AQP9, C5AR1, ITGAX, ASAH1, FOLR2, FGL2,
CD300LF, FCGR2B, SIGLEC1, SPI1, FCER1A, HCK, MYO1F, C1QA, STAB1, MPEG1, RNASE6, CSF2RB, FPR1, LOC105369818, FGD2, IGSF6, MS4A7, CLEC7A, CXCR2P1, CSF3R, NCF4, PLEK, FCER1G, LILRA1, FCGR2C,
CR1, CSF1R, LY86, CTSS, FPR2, NFAM1, LRRC25, CMKLR1, LILRB5, CCR1, GAPT, RGS18, HK3, CYBB, AIF1, SIGLEC7, GIMAP8, IRAK3, CD163, LYZ, CLEC1B, CD300E, LAIR1, S100A9, CD14,
FPR3, FCN1, VSIG4, CD1C, FCGR2A, LOC105370019, S100A8, LILRA5, LILRB4, F13A1, TREM1, AOAH, TYROBP, TLR2, CLEC12A, SIGLEC9, LST1, PECAM1, NCF2, FCGR3B, CD93, C1orf162, LILRB2, TLR8, FCGR3A,
MARCO

Gene set: Exc L5 Fezf2 Rnf144A-As1 (id:213)
